Tupaia virus isolate Tupaia/Thailand/-/1986: curated Gene Ontology annotations
Source: UniProt-GOA
Evidence codes: ISS sequence or structural similarity

GTPase activity (molecular function, GO:0003924)
- L (RNA-directed RNA polymerase L): enables, ISS

host cell cytoplasm (cellular component, GO:0030430)
- L: located in, ISS
- P (Phosphoprotein): located in, ISS

host cell endomembrane system (cellular component, GO:0033645)
- M (Matrix protein): located in, ISS

host cell membrane (cellular component, GO:0033644)
- G (Glycoprotein): located in, ISS

host cell nuclear membrane (cellular component, GO:0044200)
- M: located in, ISS

virion membrane (cellular component, GO:0055036)
- G: located in, ISS
- M: located in, ISS
